Organism: Homo sapiens
Source: miEAA, miRPathDB WikiPathways mature

microRNAs (173):
hsa-let-7a-5p, hsa-let-7b-5p, hsa-let-7c-5p, hsa-let-7g-5p, hsa-miR-101-3p, hsa-miR-105-5p, hsa-miR-106a-5p, hsa-miR-106b-5p, hsa-miR-1178-5p, hsa-miR-1208, hsa-miR-1227-5p, hsa-miR-1255a, hsa-miR-1255b-5p, hsa-miR-125a-5p, hsa-miR-126-3p, hsa-miR-127-3p, hsa-miR-129-2-3p, hsa-miR-1301-5p, hsa-miR-130a-3p, hsa-miR-133a-3p, hsa-miR-133b, hsa-miR-135a-5p, hsa-miR-135b-5p, hsa-miR-138-5p, hsa-miR-139-5p,
hsa-miR-141-3p, hsa-miR-142-5p, hsa-miR-143-3p, hsa-miR-144-3p, hsa-miR-144-5p, hsa-miR-145-5p, hsa-miR-146a-5p, hsa-miR-148a-3p, hsa-miR-154-5p, hsa-miR-155-5p, hsa-miR-15a-5p, hsa-miR-15b-5p, hsa-miR-16-5p, hsa-miR-17-5p, hsa-miR-181a-5p, hsa-miR-1825, hsa-miR-185-5p, hsa-miR-18a-5p, hsa-miR-193b-3p, hsa-miR-195-5p, hsa-miR-196a-5p, hsa-miR-196b-3p, hsa-miR-196b-5p, hsa-miR-199a-3p, hsa-miR-199a-5p,
hsa-miR-19a-3p, hsa-miR-19b-1-5p, hsa-miR-19b-3p, hsa-miR-200a-3p, hsa-miR-200b-3p, hsa-miR-200b-5p, hsa-miR-200c-3p, hsa-miR-202-3p, hsa-miR-203a-3p, hsa-miR-203a-5p, hsa-miR-205-5p, hsa-miR-206, hsa-miR-20a-5p, hsa-miR-20b-5p, hsa-miR-21-5p, hsa-miR-214-3p, hsa-miR-218-5p, hsa-miR-22-3p, hsa-miR-222-3p, hsa-miR-223-3p, hsa-miR-224-5p, hsa-miR-23a-3p, hsa-miR-23b-3p, hsa-miR-24-3p, hsa-miR-27a-3p,
hsa-miR-27b-3p, hsa-miR-28-5p, hsa-miR-29a-3p, hsa-miR-29b-1-5p, hsa-miR-29b-3p, hsa-miR-29c-3p, hsa-miR-300, hsa-miR-30a-3p, hsa-miR-30a-5p, hsa-miR-30c-5p, hsa-miR-31-5p, hsa-miR-3134, hsa-miR-3173-5p, hsa-miR-323a-3p, hsa-miR-330-3p, hsa-miR-33b-5p, hsa-miR-34a-3p, hsa-miR-34a-5p, hsa-miR-34b-5p, hsa-miR-34c-5p, hsa-miR-3609, hsa-miR-3617-5p, hsa-miR-3659, hsa-miR-365a-3p, hsa-miR-369-3p,
hsa-miR-370-3p, hsa-miR-374b-5p, hsa-miR-376c-3p, hsa-miR-378a-3p, hsa-miR-410-3p, hsa-miR-422a, hsa-miR-424-3p, hsa-miR-424-5p, hsa-miR-4265, hsa-miR-429, hsa-miR-4296, hsa-miR-4322, hsa-miR-4328, hsa-miR-433-3p, hsa-miR-433-5p, hsa-miR-449a, hsa-miR-449b-5p, hsa-miR-449c-5p, hsa-miR-4506, hsa-miR-451a, hsa-miR-4524a-5p, hsa-miR-4524b-5p, hsa-miR-4643, hsa-miR-4720-3p, hsa-miR-4732-5p,
hsa-miR-4741, hsa-miR-4783-5p, hsa-miR-4799-5p, hsa-miR-4804-3p, hsa-miR-487b-3p, hsa-miR-491-5p, hsa-miR-494-3p, hsa-miR-497-5p, hsa-miR-5002-3p, hsa-miR-5003-5p, hsa-miR-503-5p, hsa-miR-5089-3p, hsa-miR-519d-3p, hsa-miR-520f-5p, hsa-miR-541-5p, hsa-miR-543, hsa-miR-548au-3p, hsa-miR-5572, hsa-miR-574-3p, hsa-miR-582-5p, hsa-miR-584-3p, hsa-miR-584-5p, hsa-miR-590-5p, hsa-miR-591, hsa-miR-624-5p,
hsa-miR-625-3p, hsa-miR-628-3p, hsa-miR-641, hsa-miR-646, hsa-miR-6502-5p, hsa-miR-6512-5p, hsa-miR-654-3p, hsa-miR-655-3p, hsa-miR-663a, hsa-miR-668-3p, hsa-miR-6760-3p, hsa-miR-6799-3p, hsa-miR-6806-5p, hsa-miR-6838-5p, hsa-miR-6841-5p, hsa-miR-6853-5p, hsa-miR-6854-3p, hsa-miR-708-5p, hsa-miR-892b, hsa-miR-92a-1-5p, hsa-miR-92a-2-5p, hsa-miR-93-5p, hsa-miR-95-3p

microRNA set: TGF-beta Signaling Pathway
